autosomal recessive osteopetrosis 1
Rattus norvegicus, Rat Genome Database disease ontology annotations

An osteopetrosis characterized by autosomal recessive inheritance that has material basis in homozygous or compound heterozygous mutation in the TCIRG1 gene on chromosome 11q13.2.

Identifier: DOID:0110942
Synonyms: Albers-Schonberg Disease, Autosomal Recessive; infantile malignant osteopetrosis 1; Marble Bones, Autosomal Recessive; OPTB1; TCIRG1-RELATED CONDITION; TCIRG1-RELATED DISORDERS
Parent terms: is a autosomal recessive disease; is a osteopetrosis
Evidence codes: ISO sequence orthology; ISS sequence or structural similarity

Genes annotated directly (3):
- Plekhm1 (pleckstrin homology and RUN domain containing M1): ISO from ClinVar PMID:35342016
- Tcirg1 (T-cell immune regulator 1, ATPase H+ transporting V0 subunit A3): ISO from CTD; ISO from OMIM; ISO from ClinVar PMID:10888887; 2 more
- Ccdc154 (coiled-coil domain containing 154): ISS from MouseDO
